Organism: Homo sapiens
Source: Probes & Drugs

Targets (7):
- AMPC: biochemical pActivity 4.4
- FTL (ferritin light chain): biochemical pActivity 4.5
- KMT2A (lysine methyltransferase 2A): biochemical pActivity 5.1
- MAPT (microtubule associated protein tau): biochemical pActivity 4.65
- MEN1 (menin 1): biochemical pActivity 5.1
- NPSR1 (neuropeptide S receptor 1): biochemical pActivity 4.6
- TIMM10 (translocase of inner mitochondrial membrane 10): biochemical pActivity 4.59

Compound: PD232185
